Disease: herpes zoster
Species: Rattus norvegicus
Database: Alliance of Genome Resources disease annotations
Description: A viral infectious disease that results in infection located in nerve fiber, has material basis in Human herpesvirus 3 (Varicellovirus humanalpha3), which reactivates after appearing as chickenpox in childhood. The virus is transmitted by direct contact with the rash, which can develop into chickenpox in newly-infected individuals. The infection has symptom rash which is followed by blisters, has symptom headache, has symptom fever, has symptom malaise, has symptom itching, has symptom burning pain, and has symptom paresthesia.
Identifier: DOID:8536
Synonyms: herpes zona; shingles; zona; zoster
Parent terms: is a nervous system disease; is a Varicella Zoster infection
Evidence codes: IEA electronic annotation

Associated genes (5):
- F2 (coagulation factor II, thrombin): implicated via orthology, IEA based on F2 (Hsa)
- Il10 (interleukin 10): marker via orthology, IEA based on IL10 (Hsa)
- Il2 (interleukin 2): marker via orthology, IEA based on IL2 (Hsa)
- Il4 (interleukin 4): marker via orthology, IEA based on IL4 (Hsa)
- Tnf (tumor necrosis factor): marker via orthology, IEA based on TNF (Hsa)
